# 46,XY disorder of sex development due to 5-alpha-reductase 2 deficiency ORPHA:753

Organism: Homo sapiens
Source: Enrichr library Orphanet Augmented 2021
Set type: genes associated with a disease
Resource: http://www.orphadata.org/

Genes (101):
- AADAC (arylacetamide deacetylase)
- ABCB11 (ATP binding cassette subfamily B member 11)
- ACOT12 (acyl-CoA thioesterase 12)
- ADH1A (alcohol dehydrogenase 1A (class I), alpha polypeptide)
- ADH1C (alcohol dehydrogenase 1C (class I), gamma polypeptide)
- ADH6 (alcohol dehydrogenase 6 (class V))
- ADH7 (alcohol dehydrogenase 7 (class IV), mu or sigma polypeptide)
- AFM (afamin)
- AGXT2 (alanine--glyoxylate aminotransferase 2)
- AKAP14 (A-kinase anchoring protein 14)
- AKR1C4 (aldo-keto reductase family 1 member C4)
- ANKRD66 (ankyrin repeat domain 66)
- APCS (amyloid P component, serum)
- APOA5 (apolipoprotein A5)
- BPIFA1 (BPI fold containing family A member 1)
- C11orf97 (chromosome 11 open reading frame 97)
- C3P1 (complement 3 precursor pseudogene)
- C6 (complement C6)
- C8A (complement C8 alpha chain)
- C8B (complement C8 beta chain)
- C9 (complement C9)
- CCND2P1 (cyclin D2 pseudogene 1)
- CFAP90 (cilia and flagella associated protein 90)
- CFHR2 (complement factor H related 2)
- CFHR4 (complement factor H related 4)
- CFHR5 (complement factor H related 5)
- CHST9 (carbohydrate sulfotransferase 9)
- CIMIP1 (ciliary microtubule inner protein 1)
- CP (ceruloplasmin)
- CR392000
- CRP (C-reactive protein)
- CYP2A13 (cytochrome P450 family 2 subfamily A member 13)
- CYP2A6 (cytochrome P450 family 2 subfamily A member 6)
- CYP2A7 (cytochrome P450 family 2 subfamily A member 7)
- CYP2B6 (cytochrome P450 family 2 subfamily B member 6)
- CYP2B7P (cytochrome P450 family 2 subfamily B member 7, pseudogene)
- CYP2C18 (cytochrome P450 family 2 subfamily C member 18)
- CYP2C8 (cytochrome P450 family 2 subfamily C member 8)
- CYP4A11 (cytochrome P450 family 4 subfamily A member 11)
- DIO1 (iodothyronine deiodinase 1)
- DPYS (dihydropyrimidinase)
- F13B (coagulation factor XIII B chain)
- F9 (coagulation factor IX)
- FCN3 (ficolin 3)
- FETUB (fetuin B)
- FMO3 (flavin containing dimethylaniline monoxygenase 3)
- GBP7 (guanylate binding protein 7)
- GC (GC vitamin D binding protein)
- GMNC (geminin coiled-coil domain containing)
- GSTA1 (glutathione S-transferase alpha 1)
- GSTA2 (glutathione S-transferase alpha 2)
- GSTA7P (glutathione S-transferase alpha 7, pseudogene)
- GYS2 (glycogen synthase 2)
- HABP2 (hyaluronan binding protein 2)
- HAO1 (hydroxyacid oxidase 1)
- HAO2 (hydroxyacid oxidase 2)
- HMGCS2 (3-hydroxy-3-methylglutaryl-CoA synthase 2)
- HPX (hemopexin)
- HSD17B13 (hydroxysteroid 17-beta dehydrogenase 13)
- HSPD1P21 (heat shock protein family D (Hsp60) member 1 pseudogene 21)
- LPA (lipoprotein(a))
- MAP3K19 (mitogen-activated protein kinase kinase kinase 19)
- MAT1A (methionine adenosyltransferase 1A)
- MBL2 (mannose binding lectin 2)
- MORN5 (MORN repeat containing 5)
- MSMB (microseminoprotein beta)
- MTND4P20 (MT-ND4 pseudogene 20)
- OR10J6P (olfactory receptor family 10 subfamily J member 6 pseudogene)
- PON1 (paraoxonase 1)
- RTP3 (receptor transporter protein 3)
- SAA1 (serum amyloid A1)
- SAA2 (serum amyloid A2)
- SAA4 (serum amyloid A4, constitutive)
- SCGB1A1 (secretoglobin family 1A member 1)
- SERPINA11 (serpin family A member 11)
- SERPINA4 (serpin family A member 4)
- SERPINA6 (serpin family A member 6)
- SERPINA7 (serpin family A member 7)
- SERPINC1 (serpin family C member 1)
- SLC17A2 (solute carrier family 17 member 2)
- SLC22A10 (solute carrier family 22 member 10 (gene/pseudogene))
- SLC25A47 (solute carrier family 25 member 47)
- SLC28A1 (solute carrier family 28 member 1)
- SLCO1B1 (solute carrier organic anion transporter family member 1B1)
- SMUG1P1 (single-strand-selective monofunctional uracil-DNA glycosylase 1 pseudogene 1)
- SRD5A2 (steroid 5 alpha-reductase 2)
- STOML3 (stomatin like 3)
- TAT (tyrosine aminotransferase)
- TEKT1 (tektin 1)
- TEX26 (testis expressed 26)
- TPPP2 (tubulin polymerization promoting protein family member 2)
- UGT1A3 (UDP glucuronosyltransferase family 1 member A3)
- UGT1A4 (UDP glucuronosyltransferase family 1 member A4)
- UGT1A6 (UDP glucuronosyltransferase family 1 member A6)
- UGT1A9 (UDP glucuronosyltransferase family 1 member A9)
- UGT2A2 (UDP glucuronosyltransferase family 2 member A2)
- UGT2B10 (UDP glucuronosyltransferase family 2 member B10)
- UGT2B27P (UDP glucuronosyltransferase family 2 member B27, pseudogene)
- UGT2B4 (UDP glucuronosyltransferase family 2 member B4)
- UROC1 (urocanate hydratase 1)
- WFDC6 (WAP four-disulfide core domain 6)
